GO term: cellular response to resveratrol
Species: Rattus norvegicus
Database: Gene Ontology annotations
Description: Any process that results in a change in state or activity of a cell (in terms of movement, secretion, enzyme production, gene expression, etc.) as a result of a resveratrol stimulus.
Identifier: GO:1904639
Parent terms: is a cellular response to oxygen-containing compound; is a response to resveratrol
Aspect: biological process
Evidence codes: IEP expression pattern; IMP mutant phenotype

Genes annotated directly (5):
- Aldh2 (aldehyde dehydrogenase 2 family member): involved in, IEP PMID:28688179
- Ppargc1a (PPARG coactivator 1 alpha): involved in, IEP PMID:20438809
- Ptges (prostaglandin E synthase): involved in, IEP PMID:17927823
- Serpine1 (serpin family E member 1): involved in, IEP PMID:25850408
- Sirt1 (sirtuin 1): involved in, IMP PMID:20089851
